Organism: Mus musculus
Source: Enrichr library MGI Mammalian Phenotype Level 4 2024
Set type: genes associated with a phenotype
Resource: http://www.informatics.jax.org/

Genes (18):
- Agpat2 (1-acylglycerol-3-phosphate O-acyltransferase 2)
- Aldh1b1 (aldehyde dehydrogenase 1 family, member B1)
- Atf4 (activating transcription factor 4)
- Cadm1 (cell adhesion molecule 1)
- Gcgr (glucagon receptor)
- Hprt1 (hypoxanthine phosphoribosyltransferase 1)
- INS
- Insr (insulin receptor)
- Lep (leptin)
- Lepr (leptin receptor)
- Lipe (lipase E, hormone sensitive type)
- Mir184 (microRNA 184)
- Pax2 (paired box 2)
- Ppp2r2a (protein phosphatase 2, regulatory subunit B, alpha)
- Ripply3 (ripply transcriptional repressor 3)
- Scg5 (secretogranin V)
- Slc8a1 (solute carrier family 8 (sodium/calcium exchanger), member 1)
- Spop (speckle-type BTB/POZ protein)

Gene set: Increased Pancreatic Beta Cell Mass MP:0009113
